regulation of protein import into nucleus (GO:0042306)
Drosophila melanogaster, FlyEnrichr library GO Biological Process GeneRIF

Set type: genes linked to the term through PubMed papers that mention both

Genes (21):
- CycA (Cyclin A)
- Eb1 (Eb1)
- emb (embargoed)
- hpo (hippo)
- Kank (kank)
- Kap-alpha3 (karyopherin alpha3)
- msk (moleskin)
- N (Notch)
- nopo (no poles)
- Nup98-96 (Nucleoporin 98-96kD)
- PolH (DNA polymerase eta)
- pros (prospero)
- Rcc1 (Regulator of chromosome condensation 1)
- RpL22 (Ribosomal protein L22)
- RpL22-like (Ribosomal protein L22-like)
- schlank (schlank)
- Su(fu) (Suppressor of fused)
- tim (timeless)
- Tis11 (Tis11 zinc finger protein)
- tor (torso)
- yki (yorkie)
